Usher syndrome type 3
Homo sapiens, Orphanet rare diseases and associated genes

A rare ciliopathy characterized by progressive hearing and visual loss in the first decades of life and, in some cases, vestibular dysfunction. Patients have normal hearing at birth. Onset of hearing loss is usually in late childhood or adolescence after development of speech. Profound deafness is mostly reported by middle age. Retinitis pigmentosa related visual loss also develops in late childhood or adolescence. Developmental motor milestones are generally normal but vestibular dysfunction may occur in adulthood.

Identifier: ORPHA:231183
Parent terms: is a Usher syndrome

Associated genes (5):
- MT-TS2 (mitochondrially encoded tRNA serine 2 (AGU/C)): disease-causing germline mutation(s), (not yet assessed)
- CLRN1 (clarin 1): disease-causing germline mutation(s), PMID:19753315
- ARSG (arylsulfatase G): disease-causing germline mutation(s), PMID:29300381
- CEP78 (centrosomal protein 78): disease-causing germline mutation(s), PMID:27627988
- HARS1 (histidyl-tRNA synthetase 1): disease-causing germline mutation(s), PMID:22279524
